# atypical chronic myeloid leukemia, BCR-ABL1 negative

Organism: Xenopus laevis
Source: Alliance of Genome Resources disease annotations
Evidence codes: IEA electronic annotation

A myelodysplastic myeloproliferative neoplasm characterized by the principal involvement of the neutrophil series with leukocytosis and multilineage dysplasia. The neoplastic cells do not have a Philadelphia chromosome or the BCR/ABL fusion gene.

Associated genes (2):
- fgfr1.L (fibroblast growth factor receptor 1 L homeolog): implicated via orthology, IEA based on FGFR1 (Hsa)
- fgfr1.S (fibroblast growth factor receptor 1 S homeolog): implicated via orthology, IEA based on FGFR1 (Hsa)

Identifier: DOID:0060597
Synonyms: aCML; atypical chronic myeloid leukaemia; atypical chronic myeloid leukaemia BCR-ABL1 negative; atypical chronic myeloid leukemia; atypical CML; Ph1-negative myelogenous leukemia
Parent terms: is a myelodysplastic/myeloproliferative neoplasm; is a myeloid leukemia
